# intestinal epithelial cell development (GO:0060576)

Organism: Mus musculus
Source: miEAA, GO Annotations indirect mature

microRNAs (33):
- mmu-miR-24-3p
- mmu-miR-15a-5p
- mmu-miR-130a-3p
- mmu-miR-142a-3p
- mmu-miR-541-5p
- mmu-miR-17-5p
- mmu-miR-3064-5p
- mmu-miR-136-5p
- mmu-miR-223-3p
- mmu-miR-124-5p
- mmu-miR-1896
- mmu-miR-335-5p
- mmu-miR-1934-5p
- mmu-miR-129-2-3p
- mmu-miR-425-5p
- mmu-miR-141-3p
- mmu-miR-375-3p
- mmu-miR-149-5p
- mmu-miR-466q
- mmu-miR-181a-5p
- mmu-miR-218-5p
- mmu-miR-30e-5p
- mmu-miR-5126
- mmu-miR-19b-3p
- mmu-let-7b-5p
- mmu-miR-129-1-3p
- mmu-miR-301b-3p
- mmu-miR-124-3p
- mmu-miR-1199-5p
- mmu-miR-145a-5p
- mmu-miR-329-3p
- mmu-miR-3085-3p
- mmu-miR-362-3p
